Organism: Homo sapiens
Source: Rat Genome Database disease ontology annotations
Evidence codes: EXP inferred from experiment; IAGP association of genotype and phenotype

Genes annotated directly (1):
- NEUROD1 (neuronal differentiation 1): EXP from CTD; IAGP from ClinVar; IAGP from ClinVar PMID:10545951; 3 more | susceptibility, IAGP from OMIM

Disease: maturity-onset diabetes of the young type 6
A maturity-onset diabetes of the young that has material basis in heterozygous mutation in the NEUROD1 gene on chromosome 2q31.
Identifier: DOID:0111104
Synonyms: maturity-onset diabetes of the young, type VI; MODY6; MODY, type 6
Parent terms: is a maturity-onset diabetes of the young
